Organism: Homo sapiens
Source: miEAA, NPInter mature

microRNAs (175):
hsa-miR-381-3p, hsa-miR-761, hsa-miR-361-3p, hsa-miR-205-3p, hsa-miR-98-5p, hsa-miR-653-5p, hsa-miR-331-3p, hsa-miR-590-3p, hsa-miR-183-3p, hsa-miR-1285-3p, hsa-miR-573, hsa-miR-219a-2-3p, hsa-miR-214-3p, hsa-miR-548u, hsa-miR-376a-3p, hsa-miR-34c-3p, hsa-miR-1304-5p, hsa-miR-635, hsa-miR-1289, hsa-miR-522-3p, hsa-miR-3161, hsa-miR-223-3p, hsa-miR-196b-3p, hsa-miR-140-3p, hsa-miR-563,
hsa-miR-582-3p, hsa-miR-3179, hsa-miR-499a-3p, hsa-miR-606, hsa-miR-3149, hsa-miR-1207-3p, hsa-miR-553, hsa-miR-124-3p, hsa-miR-138-1-3p, hsa-miR-760, hsa-miR-3147, hsa-miR-548x-3p, hsa-miR-2054, hsa-miR-520d-3p, hsa-miR-105-3p, hsa-miR-616-3p, hsa-miR-3163, hsa-miR-27b-3p, hsa-miR-101-3p, hsa-miR-26a-1-3p, hsa-miR-514b-3p, hsa-miR-147a, hsa-miR-545-3p, hsa-miR-9-3p, hsa-miR-433-3p,
hsa-miR-621, hsa-miR-577, hsa-miR-520h, hsa-miR-421, hsa-miR-376b-3p, hsa-miR-139-3p, hsa-miR-29a-3p, hsa-miR-1283, hsa-miR-602, hsa-miR-2116-3p, hsa-miR-548b-3p, hsa-miR-513c-5p, hsa-miR-493-3p, hsa-miR-489-3p, hsa-miR-548e-3p, hsa-miR-4270, hsa-miR-668-3p, hsa-miR-3120-3p, hsa-miR-203a-3p, hsa-miR-1282, hsa-miR-508-3p, hsa-miR-505-3p, hsa-miR-144-3p, hsa-miR-520g-3p, hsa-miR-599,
hsa-miR-532-3p, hsa-miR-450a-5p, hsa-miR-2277-3p, hsa-miR-507, hsa-miR-567, hsa-miR-630, hsa-miR-1909-3p, hsa-miR-935, hsa-miR-500a-3p, hsa-miR-326, hsa-miR-581, hsa-miR-4310, hsa-miR-613, hsa-miR-7-1-3p, hsa-miR-3173-3p, hsa-miR-488-3p, hsa-miR-181a-2-3p, hsa-miR-765, hsa-miR-143-3p, hsa-miR-514a-3p, hsa-miR-4269, hsa-miR-363-3p, hsa-miR-518c-3p, hsa-miR-196a-3p, hsa-miR-4316,
hsa-miR-1305, hsa-miR-128-3p, hsa-miR-542-3p, hsa-miR-548o-3p, hsa-miR-612, hsa-miR-32-3p, hsa-miR-3129-5p, hsa-miR-3065-3p, hsa-miR-3133, hsa-miR-1263, hsa-miR-656-3p, hsa-miR-944, hsa-miR-145-3p, hsa-miR-1290, hsa-miR-33a-3p, hsa-miR-373-3p, hsa-miR-185-3p, hsa-miR-299-3p, hsa-miR-2278, hsa-miR-758-3p, hsa-miR-4327, hsa-miR-302d-3p, hsa-miR-600, hsa-miR-1827, hsa-miR-495-3p,
hsa-miR-4275, hsa-miR-664a-3p, hsa-miR-1253, hsa-miR-1323, hsa-miR-597-5p, hsa-miR-548p, hsa-miR-150-3p, hsa-miR-548f-3p, hsa-miR-3145-3p, hsa-miR-650, hsa-miR-4330, hsa-miR-26a-2-3p, hsa-miR-506-3p, hsa-miR-3138, hsa-miR-222-3p, hsa-miR-513b-5p, hsa-miR-466, hsa-miR-125b-2-3p, hsa-miR-377-3p, hsa-miR-103a-2-5p, hsa-miR-548a-3p, hsa-miR-300, hsa-miR-4280, hsa-miR-27a-3p, hsa-miR-16-1-3p,
hsa-miR-302b-3p, hsa-miR-665, hsa-miR-195-3p, hsa-miR-345-5p, hsa-miR-330-3p, hsa-miR-524-3p, hsa-miR-2113, hsa-miR-7-2-3p, hsa-miR-2115-3p, hsa-miR-1244, hsa-miR-4289, hsa-miR-224-3p, hsa-miR-380-3p, hsa-miR-33b-3p, hsa-miR-483-3p, hsa-miR-451a, hsa-miR-409-3p, hsa-miR-16-2-3p, hsa-miR-4306, hsa-miR-221-3p, hsa-miR-607, hsa-miR-1180-3p, hsa-miR-182-3p, hsa-miR-4277, hsa-miR-297

microRNA set: TTN
